Organism: Homo sapiens
Source: Rat Genome Database disease ontology annotations
Evidence codes: EXP inferred from experiment; IAGP association of genotype and phenotype

Genes annotated directly (1):
- KCNJ2 (potassium inwardly rectifying channel subfamily J member 2): EXP from CTD PMID:17399643; IAGP from ClinVar; IAGP from OMIM; 37 more

Disease: Andersen-Tawil syndrome
A long QT syndrome that has material basis in autosomal dominant inheritance of a mutation in the KCNJ2 gene which disrupts the rhythm of the heart's lower chambers (ventricular arrhythmia) and results in an unusually small lower jaw (micrognathia), low-set ears, and an abnormal curvature of the fingers called clinodactyly.
Identifier: DOID:0050434
Synonyms: Andersen cardiodysrhythmic periodic paralysis; Andersen cardiodysrythmic periodic paralysis; Andersen syndrome; ATS; long QT syndrome 7; LQT7
Parent terms: is a autosomal dominant disease; is a long QT syndrome
